# PMC9246109-pbio.3001682.s004.xlsx-deseq TypeRvsTypeII up-Ensembl Gene ID

Organism: Homo sapiens
Source: Enrichr library Rummagene signatures
Set type: gene sets mined from supplementary tables of open-access papers
Resource: https://rummagene.com/

Labelled up (845):
FXYD5 CRIP1 EHD4 TSPAN15 TRIM64 TET2 TRIM64B PRCP ACAA2 DHFR CASK FAM120A MPST GJA5 SMAD7 SCP2 GLIPR2 RGS13 GDPD5 ARRDC4 ESRRB GRIN3B HDAC7 CNPY2 ACE2
ZC3H12B PDCL2 FOXC1 OXT SPINT2 ATP5MF FDX1 BOLA3 G6PC3 LRP3 AIMP1 CD81 RIMBP3 MARVELD2 AKR1A1 MARCKS RYK ANXA8 VPS29 CYP26A1 SLC38A1 SPTSSA CNR2 NHSL2 MAN2B1
ATP5PB PKIG TMEM14DP KANK4 UCHL5 MCUR1 UTRN DNM1L PHACTR2 SPIN4 SCGB3A2 SLC7A4 TMEM191C HSPE1 PLSCR1 APPL1 GATAD1 SP5 SEC11C S100A13 HPGD COMMD4 TM7SF3 PGRMC1 CLDN7
TP53RK H4C5 APOOL PITPNC1 SEMA6B SETD3 SH3GLB2 UGCG TSPAN6 FUCA2 SFT2D2 QARS1 SULT1A3 DLAT GK5 OGFR DDT MOB3B ANXA6 TST RET SLC17A5 ENC1 FKBP9 WNT6
PRDX2 DDTL ZBTB25 PRDX6 EPB41L1 MAPKAPK3 SLC6A19 CEACAM5 F3 TENM3 SLC37A4 CYP11A1 ARPC1B RAP1A CAPN1 CD55 LRP2 PSG6 EGFLAM TMED4 USF2 GPHN PHKA1 PSG1 DNAJC25-GNG10
MTFP1 RAB18 SLC16A2 HEMK1 KRT18 YDJC SLC4A1 H4C4 DDIT4L GNPDA1 H4C3 FAM185A ARHGAP42 S100A16 PRDX1 UQCR11 MTERF1 CBS MNDA ATP5PO ACTB GFUS ZFYVE28 CAPG CITED4
NID1 DEPDC1 TPM1 SLX1B SLC7A2 HINT3 IDH1 MACROH2A1 RND2 PORCN MBNL3 DACT2 ACKR3 PANX2 CEBPA HADHB CD320 RGCC FKBP3 LPO YARS1 ATP5F1D TSPAN33 EDA2R TLE3
KRT19 LARGE2 PGM2 EXOSC8 H4C14 MAGEA1 DUSP9 REEP1 FDPS FZD8 SNX17 RNFT2 PLBD1 MEX3D ZKSCAN4 IFITM2 PWWP3A MRPL10 DNMT3L LAMC1 WASHC1 ADK CNDP2 AK4 MAGEA6
LACTB2 SPRYD7 FXN LZTR1 TCERG1L MANBA MRPS27 ITGB7 SPARC CLNS1A GCLM AKR7L SLCO2B1 RMDN1 AP3D1 RERE UCHL3 GATD3 CISD3 SLC23A2 CAPN2 RNF39 SOWAHA SPTLC2 POLR2H
SH3RF2 HPN ANXA11 SUCLG1 IQSEC2 STARD10 TNS3 CLDN10 SEMA6D EIF2B5 WASH2P FKBP1C COX5A KCTD3 HORMAD1 SACK1D ATP6V0D2 SLC12A3 PTPRU UBASH3B UQCC6 HSP90AB3P PLPP1 HOXB4 TULP4
MRPS26 TRIM51G HEATR5A E2F3 P2RY6 SNAP23 FZD5 GATA3 CTSV SV2C TRIM77 PDCD2 TPM4 GTF2H2C_2 ATP6AP1 PLPP3 SLC37A1 NMU REEP3 FECH TMEM191B PRKX CKB GNG10 H4C11
CCNH KRT8 RBMS1 SOX6 LRRC58 PSG4 DDRGK1 ME2 TDG PPP1R3F MAGEA12 GDPD2 MAIP1 ENTPD6 NEURL2 UPK3BL1 FAM50A GAPDH H1-10 OGFRL1 MMAB HSPD1 LRPAP1 ATP7B MAGEA9B
PYGL ALDH2 RAB11FIP4 MDH1 HAUS1 AHCYL1 LIF SLC44A2 EZR TRIM43 FASN PRSS23 EVA1B TSR3 TRIM64C SMIM32 MYL12B GALNT10 MX2 PLEKHA8 MGLL UGP2 SLC25A1 HAVCR2 SNX2
CEACAM6 PLEKHA1 RIMBP3C TAGLN2 MX1 REEP5 CDK6 PTGR1 WNT7B MPZL1 COX11 FAF1 MXRA7 KLF6 TFCP2L1 GULP1 JTB ZNF740 ATP6V0A4 SRD5A3 SMAD5 PCLAF RFLNB DNMT3B CSF2RA
PCDH1 NHERF1 SULT1A4 PGK1 WASH6P FOLR1 MRPS5 XPA ZC3HAV1 TRIM49B MGST3 KLRG2 AIRE ALG14 UBXN2B LDHB MAP3K8 DLX5 SYK H4C12 PROS1 APOE SELENOP NT5DC1 TACO1
MORC4 PFKL TMEM37 ZFYVE21 TMEM14C ADTRP PFAS REX1BD PGGHG SLC27A2 NDUFA9 SP6 MIOS SLC1A3 DTWD1 DSP H4C2 HMGN3 HPDL DCTN2 VAV2 ACBD6 SPART FGF13 EI24
PTPRF TPI1 PI4KA NDUFV1 B4GALT5 PSG8 FLNB HSP90B2P NDUFB2 MAGEA11 FIGNL2 CHCHD4 CEACAM1 TBCK AGER DNAJC6 CLIC1 ERLEC1 CIAO2A PAICS PIR ATP6V1B1 PLTP H4C1 NEMF
PLP2 TMPRSS2 HAPLN1 PTGES SRXN1 APLP2 CLCN7 CLCC1 CCNY LRFN1 TCF12 HAPLN4 PRODH RCN1 AKAP12 ACP3 FASTKD1 HAVCR1 WASH3P C1R MYCT1 PSG7 MAGEA10 PYGB ABCG2
SARS2 FKBP1A MAGEA3 GLDC B3GAT2 IPO5 HSD17B1 EGFL8 ATP5F1C KHDRBS3 SMPDL3A MDH2 PATJ PLXNA2 MYL12A ZMIZ1 H4C15 FABP5P3 KCNK6 DARS1 UBE2J1 PPP1R9A SLC39A4 MAP4K4 TRIM49D1
PSG9 DEPP1 SULT1A1 SRSF8 PDCD5 SELENOO PHIP TRIM49 ECHS1 CTSL H4C6 CDYL ATP5F1A LASP1 CD24 H4C9 TUBB4A TRPM2 TXNRD2 ZNF780B GALE SLX1A RNASEH2B FBXO22 CPVL
SHISA5 TSPAN3 FAM156B CNIH4 SLC15A2 MAGEA4 PEMT ABHD12 CTBP1 ZNF780A ANXA2P2 LETM1 NFE2L2 TMEM170A LYN FLVCR1 DYNC1H1 ACADM UBAC2 LAMA1 RBBP8NL PLEKHH1 CD22 ABHD4 ALDH3A2
CDX1 CNNM3 PRIM1 RNF166 TMEM45B IBTK ABCB8 ANTKMT ACOXL BPNT2 FRAS1 LSM4 SOX17 S100A10 HIKESHI DNAJC25 TRIM8 DEGS1 BLMH UNC45A SUN3 UQCRH LPCAT3 TRIM49D2 HEBP2
KIF21A HSP90B1 RER1 ABCB10 ZNF316 ANKRD33B HDDC3 TMEM258 DNAJC19 SLC44A1 ATP5F1B CCDC125 FUT1 CTSC PDGFA QPRT DHCR24 FOXRED1 SCPEP1 RARS1 NOTO AMT TAP1 CD53 SURF1
ZSWIM7 BRCC3 MYH9 TMTC4 RNF26 WWC1 SUCLG2 LRFN4 SCARA3 GPX2 MS4A15 TACSTD2 PI16 TAX1BP3 AIF1L NDUFS4 ONECUT3 SMC6 FBP1 MAGEA9 NIT2 TMEM259 TLCD1 ITGB3BP SEMA6A
GDE1 MYO19 SLC8B1 GJA1 COL4A2 ERBB2 SLC20A2 CATSPERH URAD SPINT1 TXNRD1 RDH11 MMACHC ARHGAP8 CTSA STON2 OLFML3 UQCRHL IFITM3 ZBTB7A MGAT3 SMIM5 ATP11C ZC3H7B MBOAT1
FAM162A VAMP8 PSG3 FAM156A TRIM2 RNPEP S100A14 FAM3C ZKSCAN3 ARMC10 MTHFS BCAT1 LSM6 RNF222 COLEC12 PPFIBP2 CCDC32 ATP6V1C2 MICOS10 DCTN6 DENND4B PCBD2 AFG3L2 RBM47 AGL
ABRACL H4C8 UPP1 GJD3 CTSE ENPEP TMEM14EP AK4P3 NSMAF PRELID3B COA3 TRIM49C SLC4A11 KGD4 FAHD1 VGLL1 HSPB8 PKP2 PMP22 GCNT2 ITM2B PLEKHA8P1 NNAT PDXK PIGO
MTHFD1L ZNF750 STIMATE TCEAL8 TRIM17 EPRS1 IFITM1 FILIP1 ACADVL GSTP1 CSTB ALPL ANXA2 TMEM106B PERP MRPS31 MRPS10 FBXO9 IL6ST PPA2 SLC2A1 IARS1 TUBB ARL6IP4 SULT1A2
AASDHPPT ACSL3 SERPINB6 CCR7 CEACAM7 NLRP2 NPPB CILK1 MAPK14 GSTO1 VRK2 PDLIM1 NDC80 MAGEA2 TXNDC12 TET1 F2RL1 ENOX2 NDUFS6 SUN2 NLRP7 IER2 RHOU YBX3 FABP5
GTF2H2 VARS1 SEC63 RHOV SLC30A2 ANPEP PPIC GCSH TLCD4 NMI MAGEA8 P2RX6 PRSS8 PROM1 ST6GALNAC1 TMEM120A PRKY LIPH ALOX5 SUSD2 PPID LRRC25 TMEM14B AADACL3 H4C13
ELF4 RHOC ZNF787 MPV17L AMMECR1 RAB15 MAGEA2B ZNRF3 INAVA CALD1 NDUFS5 VPS33A TLE1 ANXA3 RAB31 BACE2 PPP1R14A PPT2 TUBB6 GPRC5A NQO2 ZDHHC20 ADI1 SLC25A15 CCDC152
SMAP1 GSTZ1 PBK RTKN CACHD1 SNX24 APELA KRT7 CHDH CAPZA2 PCDH17 TJP2 COBL NADK METTL8 ABHD17C CITED2 TMEM147 SOX4 PALM2AKAP2 VPS13C TKT AKR7A2 H4C16 NDUFA5
BIN1 APOC3 CNN3 NAA11 CA2 CYP2S1 TEAD1 ELF3 GTF2H2C RIMBP3B RAB3B ZNF670 TXNL4A RGS9 SLC35B4 GBA1 RCN2 MAG COX7C ITFG1 WIPF3 ATP6V1A FABP3 AHNAK AKR7A3
B4GAT1 TRIM43B HCLS1 DHFR2 COQ5 HSP90AB1 MAGEC2 ANXA8L1 CYC1 WASH4P CLDN4 EGLN3 SAPCD2 PYHIN1 FRMPD3 COL18A1 TMEM165 TTLL10 CDCA7 TRIM51

Study: PMC9246109
